RPS14
Homo sapiens, Enrichr library BioPlex 2017

Set type: proteins that physically interact with the named protein or belong to its complex
Resource: http://bioplex.hms.harvard.edu/

Genes (69):
BMS1, BUD13, CCDC137, CCDC59, CCZ1, CDK12, CEBPZ, CENPV, DCAF5, DDX18, DDX24, DDX31, DDX54, DHX30, DHX57, FRMD8, GTPBP4, KRI1, KRR1, L3HYPDH, LTV1, MYBBP1A, NAT10, NGDN, NKTR,
NOB1, NOC2L, NOC4L, NOP14, NOP9, NSA2, PCMTD1, PDCD11, PPAN-P2RY11, PRP4K, PUM3, RBM19, RBM28, RBM42, RBMX2, REXO4, RPF2, RPL10A, RPL15, RPL26L1, RPL3, RPL32, RPL36AL, RPL4, RPS13,
RPS3A, RRP12, RRP8, RRS1, SDAD1, SPTY2D1, SRPK1, STAU1, TAF1C, TAF1D, TAF9, THAP12, TSR1, TTF1, YTHDC2, ZBTB24, ZNF121, ZNF430, ZNF574
